Disease: autosomal dominant hyaline body myopathy
Species: Rattus norvegicus
Database: Alliance of Genome Resources disease annotations
Description: A hyaline body myopathy that has material basis in heterozygous mutation in MYH7 on 14q11.2.
Identifier: DOID:0111269
Synonyms: autosomal dominant myosin storage congenital myopathy 7A; CMYO7A; CMYP7A; congenital myopathy 7A; MSMA; myopathy with lysis of type I myofibrils
Parent terms: is a autosomal dominant disease; is a scapuloperoneal myopathy; is a hyaline body myopathy
Evidence codes: IEA electronic annotation

Associated genes (7):
- Myh3 (myosin heavy chain 3): implicated via orthology, IEA based on Mhc (Dme)
- Myh13 (myosin heavy chain 13): implicated via orthology, IEA based on Mhc (Dme)
- Myh4 (myosin heavy chain 4): implicated via orthology, IEA based on Mhc (Dme)
- Myh7 (myosin heavy chain 7): implicated via orthology, IEA based on MYH7 (Hsa), Mhc (Dme)
- Myh15 (myosin, heavy chain 15): implicated via orthology, IEA based on Mhc (Dme)
- Myh7b (myosin heavy chain 7B): implicated via orthology, IEA based on Mhc (Dme)
- Myh6 (myosin heavy chain 6): implicated via orthology, IEA based on Mhc (Dme)
